# Adeno-associated virus - 3 nonstructural protein

Organism: Homo sapiens
Source: Enrichr library Virus-Host PPI P-HIPSTer 2020
Set type: human proteins that interact, or are predicted to interact, with a virus or viral protein
Resource: http://phipster.org/

Genes (23):
- APP (amyloid beta precursor protein)
- ATM (ATM serine/threonine kinase)
- BRCA1 (BRCA1 DNA repair associated)
- CDK2 (cyclin dependent kinase 2)
- CSNK2A1 (casein kinase 2 alpha 1)
- EGFR (epidermal growth factor receptor)
- ELAVL1 (ELAV like RNA binding protein 1)
- GRB2 (growth factor receptor bound protein 2)
- GSK3B (glycogen synthase kinase 3 beta)
- HSP90AA1 (heat shock protein 90 alpha family class A member 1)
- MDM2 (MDM2 proto-oncogene)
- NPM1 (nucleophosmin 1)
- SFN (stratifin)
- SRC (SRC proto-oncogene, non-receptor tyrosine kinase)
- STAT1 (signal transducer and activator of transcription 1)
- STAT3 (signal transducer and activator of transcription 3)
- VCP (valosin containing protein)
- YWHAB (tyrosine 3-monooxygenase/tryptophan 5-monooxygenase activation protein beta)
- YWHAE (tyrosine 3-monooxygenase/tryptophan 5-monooxygenase activation protein epsilon)
- YWHAG (tyrosine 3-monooxygenase/tryptophan 5-monooxygenase activation protein gamma)
- YWHAH (tyrosine 3-monooxygenase/tryptophan 5-monooxygenase activation protein eta)
- YWHAQ (tyrosine 3-monooxygenase/tryptophan 5-monooxygenase activation protein theta)
- YWHAZ (tyrosine 3-monooxygenase/tryptophan 5-monooxygenase activation protein zeta)
